cell junction maintenance
Homo sapiens, Harmonizome dataset GO Biological Process Annotations 2025

The organization process that preserves a cell junction in a stable functional or structural state. A cell junction is a specialized region of connection between two cells or between a cell and the extracellular matrix. (Gene Ontology, GO_0034331)

Link: http://amigo.geneontology.org/amigo/term/GO:0034331
Set type: biological process
Association: gene-biological process associations from curated gene annotations
Measurement: association by literature curation

Genes (18):
- MYADM (myeloid associated differentiation marker)
- PARD6A (par-6 family cell polarity regulator alpha)
- CHCHD10 (coiled-coil-helix-coiled-coil-helix domain containing 10)
- CSF1R (colony stimulating factor 1 receptor)
- CBLN3 (cerebellin 3 precursor)
- CLDN3 (claudin 3)
- F2R (coagulation factor II thrombin receptor)
- APPL1 (adaptor protein, phosphotyrosine interacting with PH domain and leucine zipper 1)
- CBLN2 (cerebellin 2 precursor)
- KIRREL1 (kirre like nephrin family adhesion molecule 1)
- NLGN2 (neuroligin 2)
- DCTN1 (dynactin subunit 1)
- CLDN1 (claudin 1)
- F2RL1 (F2R like trypsin receptor 1)
- CBLN1 (cerebellin 1 precursor)
- PRTN3 (proteinase 3)
- CD177 (CD177 molecule)
- SDF4 (stromal cell derived factor 4)
